GO term: protein dimerization activity
Species: Candida parapsilosis CDC317
Database: Gene Ontology annotations
Description: The formation of a protein dimer, a macromolecular structure consists of two noncovalently associated identical or nonidentical subunits.
Identifier: GO:0046983
Parent terms: is a protein binding
Child terms with annotated genes: protein homodimerization activity (4); protein heterodimerization activity (29)
Aspect: molecular function
Evidence codes: IEA electronic annotation

Genes annotated directly: enables, IEA (17):
- ARG5,6 (bifunctional acetylglutamate kinase/N-acetyl-gamma-glutamyl-phosphate reductase)
- CBF1 (Cbf1p)
- CHS5 (Chs5p)
- CPAR2_500440 (DNA-directed RNA polymerase II core subunit)
- CPAR2_804160 (basic helix-loop-helix domain-containing protein)
- CPH2 (Cph2p)
- HMS1 (Hms1p)
- HOM2 (aspartate-semialdehyde dehydrogenase)
- INO4 (Ino4p)
- MCM1 (transcription factor)
- PHO4 (phosphate-sensing transcription factor)
- RLM1 (Rlm1p)
- RPB11 (DNA-directed RNA polymerase II core subunit)
- RPC19 (DNA-directed RNA polymerase core subunit)
- RPC40 (DNA-directed RNA polymerase core subunit)
- RTG1 (Rtg1p)
- TRY6 (Try6p)

Further genes annotated to more specific terms (33):
- CSE4 (centromeric DNA-binding histone H3-like protein)
- HFL1 (DNA polymerase epsilon noncatalytic subunit)
- TAF60 (Taf60p)
- HAP5 (Hap5p)
- CPAR2_801980 (uncharacterized protein)
- CPAR2_805660 (uncharacterized protein)
- HHT1 (Hht1p)
- CPAR2_205150 (uncharacterized protein)
- CPAR2_303050 (chromatin modification protein)
- HAP3 (Hap3p)
- MGE1 (Mge1p)
- CPAR2_503130 (uncharacterized protein)
- CPAR2_202430 (uncharacterized protein)
- HHF1 (histone)
- CPAR2_208330 (uncharacterized protein)
- TBF1 (Tbf1p)
- CPAR2_808600 (uncharacterized protein)
- DPB4 (DNA polymerase epsilon noncatalytic subunit)
- CPAR2_806470 (RNA methylation protein)
- HHF22 (histone)
- GPD1 (glycerol-3-phosphate dehydrogenase (NAD(+)))
- GPD2 (Gpd2p)
- HHT21 (Hht21p)
- TAF19 (Taf19p)
- CPAR2_107090 (uncharacterized protein)
- HTA3 (histone H2AZ)
- SPT3 (transcriptional regulator)
- SPT7 (SAGA histone acetyltransferase complex subunit)
- HTA2 (histone H2A)
- HFL2 (negative cofactor 2 transcription regulator complex subunit)
- NCB2 (negative cofactor 2 transcription regulator complex subunit)
- HHT2 (histone)
- HAP31 (Hap31p)
